GO term: mesoderm formation
Species: Mus musculus
Database: Gene Ontology annotations
Description: The process that gives rise to the mesoderm. This process pertains to the initial formation of the structure from unspecified parts.
Identifier: GO:0001707
Parent terms: is a formation of primary germ layer; part of mesoderm morphogenesis
Child terms with annotated genes: mesoderm migration involved in gastrulation (3); axial mesoderm formation (3); mesodermal cell differentiation (23); paraxial mesoderm formation (9); lateral mesoderm formation (2); intermediate mesoderm formation (1)
Aspect: biological process
Evidence codes: IBA biological aspect of ancestor; IDA direct assay; IEA electronic annotation; IGI genetic interaction; IMP mutant phenotype; ISO sequence orthology; TAS traceable author statement

Genes annotated directly (36):
- Ecsit (ECSIT signalling integrator): acts upstream of or within, IMP (results in formation of embryo mesoderm) PMID:14633973
- Nr4a3 (nuclear receptor subfamily 4, group A, member 3): acts upstream of or within, IMP (results in formation of embryo mesoderm) PMID:13129926
- Gpi1 (glucose-6-phosphate isomerase 1): acts upstream of or within, IMP PMID:8922529
- Inhba (inhibin beta-A): acts upstream of or within, IDA PMID:7799920
- Macf1 (microtubule-actin crosslinking factor 1): acts upstream of or within, IMP (results in formation of embryo mesoderm) PMID:16815997; IMP (results in formation of primitive streak) PMID:16815997
- Ahdc1 (AT hook, DNA binding motif, containing 1): involved in, IMP PMID:35585237; IEA; ISO
- Nodal (nodal growth differentiation factor): acts upstream of or within, IMP PMID:11311163 | involved in, TAS PMID:8429908
- Bmpr2 (bone morphogenetic protein receptor type 2): acts upstream of or within, IMP PMID:10772805
- Nf2 (neurofibromin 2): acts upstream of or within, IMP (results in formation of embryo mesoderm) PMID:9171370
- Dkk1 (dickkopf WNT signaling pathway inhibitor 1): acts upstream of or within, IDA PMID:18462699
- Srf (serum response factor): acts upstream of or within, IMP PMID:11060034; IMP PMID:9799237
- Smad2 (SMAD family member 2): acts upstream of or within, IMP PMID:15084457
- Etv2 (ets variant 2): acts upstream of or within, IDA PMID:18462699
- Bmp4 (bone morphogenetic protein 4): acts upstream of or within, IDA PMID:18462699; IDA PMID:7799920
- Prkaca (protein kinase, cAMP dependent, catalytic, alpha): acts upstream of or within, IGI with Prkaca PMID:12004056
- Bmpr1a (bone morphogenetic protein receptor, type 1A): acts upstream of or within, IMP (results in formation of embryo mesoderm) PMID:17699604
- Txnrd1 (thioredoxin reductase 1): acts upstream of or within, IMP PMID:17697936
- Hand1 (heart and neural crest derivatives expressed 1): acts upstream of or within, IMP PMID:9500550
- Wnt3 (WNT family member 3): acts upstream of or within, IMP (results in formation of embryo mesoderm) PMID:10431240
- Snai1 (snail family zinc finger 1): involved in, IMP PMID:11689706
- Bmp7 (bone morphogenetic protein 7): acts upstream of or within, IGI with Twsg1 (results in formation of trunk mesenchyme) PMID:15843411
- Prkar1a (protein kinase, cAMP dependent regulatory, type I, alpha): acts upstream of or within, IMP PMID:12004056
- Armc5 (armadillo repeat containing 5): acts upstream of or within, IMP PMID:28911199
- Scx (scleraxis scleraxis bHLH transcription factor): involved in, IMP PMID:10477299
- Ext2 (exostosin glycosyltransferase 2): acts upstream of or within, IMP (results in formation of extraembryonic component) PMID:16236767; IMP (results in formation of embryo mesoderm) PMID:16236767
- Nog (noggin): acts upstream of or within, IDA PMID:18462699
- Wls (wntless WNT ligand secretion mediator): involved in, IMP PMID:19841259
- Pofut2 (protein O-fucosyltransferase 2): acts upstream of or within, IMP PMID:20637190
- Tlx2 (T cell leukemia, homeobox 2): acts upstream of or within, IMP (results in formation of embryo mesoderm) PMID:9550720
- Twsg1 (twisted gastrulation BMP signaling modulator 1): acts upstream of or within, IGI with Bmp7 (results in formation of trunk mesenchyme) PMID:15843411
- Tbx6 (T-box 6): acts upstream of or within, IMP (results in formation of trunk paraxial mesenchyme) PMID:15755804; IMP (results in formation of tail paraxial mesenchyme) PMID:15755804; IMP (results in formation of trunk paraxial mesenchyme) PMID:9490412; IMP (results in formation of tail paraxial mesenchyme) PMID:9490412
- Eomes (eomesodermin): acts upstream of or within, IMP (results in formation of embryo mesoderm) PMID:10716450 | involved in, IMP PMID:10716450; IBA
- Chrd (chordin): acts upstream of or within, IMP (results in formation of embryo) PMID:12810603
- Crb2 (crumbs family member 2): involved in, IMP PMID:22072575; IMP PMID:27870829
- Smad3 (SMAD family member 3): acts upstream of or within, IMP PMID:15084457
- Acvr1 (activin A receptor, type 1): acts upstream of or within, IMP PMID:10479450; IMP (results in formation of embryo) PMID:17117439

Genes annotated directly: involved in, IBA (5):
- Mesp1 (mesoderm posterior 1)
- Mesp2 (mesoderm posterior 2)
- Msgn1 (mesogenin 1)
- T (brachyury, T-box transcription factor T)
- Tbx19 (T-box 19)

Further genes annotated to more specific terms (31):
Epb41l5, Tal1, Nanog, Foxc2, Wnt3a, Lef1, Pou5f1, Foxf1, Smad1, Htt, Itgb1, Axin1, Itga2, Epha2, Apela, Six2, Kdm6a, Wnt5a, Foxc1, Wnt11, Hnf1a, Exoc4, Itga3, Itgb3, Kdm6b,
Eya1, Hmga2, Taf10, Hoxa11, Pax2, Itga8
